Organism: Homo sapiens
Source: KEA3, KinomeScan library
Content: kinases bound by a drug in KINOMEscan assays

Kinases bound (47):
PGFRA, CDKL2, EPHB6, MP2K4, MP2K2, MAPKAPK5, TNK1, PIP4K2B, BMPR1A, ACVR2B, GRK4, STK3, RPS6KA2, BMP2K, PAK3, SLK, ACVR1, RIOK3, MAPK15, RIOK1, AAK1, KPCD1, PGFRB, MAP3K7, MKNK2,
KIT, KPCD3, ACVR2A, MP2K3, KPCD2, MP2K6, VGFR2, GAK, CDKL3, MP2K5, TGFBR2, FLT3, STK36, FLT4, ACVRL1, SRPK3, MAP3K20, HCK, RPS6KA1, RPS6KA6, VGFR1, MP2K1

Set: 5z-7-oxozeaenol
